Organism: Homo sapiens
Source: Enrichr library PhenGenI Association 2021
Set type: genes mapped to variants associated with a trait
Resource: https://www.ncbi.nlm.nih.gov/gap/phegeni

Genes (71):
AKAP8, ANKRD13A, ANXA1, ARID3B, BMAL1, BRD4, CALCR, CDH4, CFAP299, CHI3L1, CHI3L2, CHIAP1, CHIT1, CLK3, CLNK, CPB2, CPB2-AS1, CSMD1, CSNK2A1, DYRK1A, EFL1, FADS2, GALNT18, GIT2, HFE,
HS3ST1, HSPD1P9, IGSF10, KCNJ6, KLHL3, LCMT1, LCMT1-AS1, LINC00290, LINC00378, LINC00885, LINC01550, LINC02914, MAPRE1P2, MIR3169, MIR548AG2, MIR5583-1, MIR572, MIR8079, NAT2, NOX3, OFCC1, P3H2, PCDH7, PRLR, PSD3,
RAB6B, RNA5SP173, RNPS1P1, RNU7-18P, RORB, RPL17P45, RPL21P20, SEM1, SERP2, SH3RF3, SLC40A1, SMAP2, SPOCK1, SRPRB, TF, TFR2, TLR10, TMPRSS6, TRPC4, VSIG10, WDR75

Gene set: Transferrin
